Organism: Homo sapiens
Source: TransmiR v3, ChIP-seq

Level 1: binding at a predicted promoter (118):
hsa-mir-10392, hsa-mir-10394, hsa-mir-10396a, hsa-mir-10397, hsa-mir-106b, hsa-mir-1179, hsa-mir-1180, hsa-mir-1184-1, hsa-mir-12115, hsa-mir-12119, hsa-mir-12122, hsa-mir-12127, hsa-mir-12130, hsa-mir-12136, hsa-mir-1234, hsa-mir-1250, hsa-mir-1271, hsa-mir-1288, hsa-mir-1289-1, hsa-mir-1301, hsa-mir-1302-10, hsa-mir-1302-2, hsa-mir-1302-3, hsa-mir-1343, hsa-mir-146b,
hsa-mir-153-1, hsa-mir-1538, hsa-mir-1843, hsa-mir-190a, hsa-mir-191, hsa-mir-197, hsa-mir-21, hsa-mir-219a-1, hsa-mir-2467, hsa-mir-25, hsa-mir-301a, hsa-mir-3064, hsa-mir-3128, hsa-mir-3134, hsa-mir-3180-4, hsa-mir-3184, hsa-mir-3198-2, hsa-mir-335, hsa-mir-338, hsa-mir-339, hsa-mir-34a, hsa-mir-3609, hsa-mir-3648-2, hsa-mir-3680-2, hsa-mir-3691,
hsa-mir-3913-1, hsa-mir-3913-2, hsa-mir-3921, hsa-mir-425, hsa-mir-4440, hsa-mir-4441, hsa-mir-4520-2, hsa-mir-4522, hsa-mir-454, hsa-mir-4633, hsa-mir-4659a, hsa-mir-4660, hsa-mir-4678, hsa-mir-4706, hsa-mir-4712, hsa-mir-4714, hsa-mir-4722, hsa-mir-4737, hsa-mir-4751, hsa-mir-4754, hsa-mir-4757, hsa-mir-4785, hsa-mir-4793, hsa-mir-4800, hsa-mir-486-1,
hsa-mir-5004, hsa-mir-5047, hsa-mir-5188, hsa-mir-548aw, hsa-mir-548f-3, hsa-mir-5584, hsa-mir-563, hsa-mir-564, hsa-mir-5692c-2, hsa-mir-5696, hsa-mir-5703, hsa-mir-5787, hsa-mir-604, hsa-mir-6073, hsa-mir-613, hsa-mir-617, hsa-mir-618, hsa-mir-626, hsa-mir-639, hsa-mir-6505, hsa-mir-6529, hsa-mir-657, hsa-mir-6737, hsa-mir-6752, hsa-mir-6753,
hsa-mir-6754, hsa-mir-6784, hsa-mir-6787, hsa-mir-6796, hsa-mir-6823, hsa-mir-6834, hsa-mir-6835, hsa-mir-6859-2, hsa-mir-7-2, hsa-mir-7-3, hsa-mir-7112, hsa-mir-7114, hsa-mir-7705, hsa-mir-7974, hsa-mir-8055, hsa-mir-8075, hsa-mir-93, hsa-mir-938

Level 2: binding at a promoter supported by high-throughput data (279):
hsa-let-7a-1, hsa-let-7d, hsa-let-7f-1, hsa-let-7i, hsa-mir-101-2, hsa-mir-103a-1, hsa-mir-103a-2, hsa-mir-1226, hsa-mir-1227, hsa-mir-1236, hsa-mir-1248, hsa-mir-1253, hsa-mir-1268b, hsa-mir-1273c, hsa-mir-1278, hsa-mir-1285-1, hsa-mir-1287, hsa-mir-1291, hsa-mir-1292, hsa-mir-1296, hsa-mir-1303, hsa-mir-1306, hsa-mir-1307, hsa-mir-130b, hsa-mir-1322,
hsa-mir-140, hsa-mir-148b, hsa-mir-1539, hsa-mir-17, hsa-mir-1825, hsa-mir-18a, hsa-mir-1908, hsa-mir-1914, hsa-mir-192, hsa-mir-194-2, hsa-mir-19a, hsa-mir-19b-1, hsa-mir-20a, hsa-mir-210, hsa-mir-2110, hsa-mir-2116, hsa-mir-2277, hsa-mir-2909, hsa-mir-301b, hsa-mir-30b, hsa-mir-30c-1, hsa-mir-30d, hsa-mir-30e, hsa-mir-3115, hsa-mir-3121,
hsa-mir-3122, hsa-mir-3130-2, hsa-mir-3133, hsa-mir-3136, hsa-mir-3146, hsa-mir-3150a, hsa-mir-3153, hsa-mir-3157, hsa-mir-3162, hsa-mir-3165, hsa-mir-3177, hsa-mir-3179-1, hsa-mir-3179-4, hsa-mir-3192, hsa-mir-320a, hsa-mir-324, hsa-mir-340, hsa-mir-3607, hsa-mir-3611, hsa-mir-3614, hsa-mir-3618, hsa-mir-3620, hsa-mir-3651, hsa-mir-3652, hsa-mir-3657,
hsa-mir-3662, hsa-mir-3677, hsa-mir-3680-1, hsa-mir-3912, hsa-mir-3936, hsa-mir-3939, hsa-mir-3942, hsa-mir-423, hsa-mir-4263, hsa-mir-4306, hsa-mir-4326, hsa-mir-4422, hsa-mir-4438, hsa-mir-4444-1, hsa-mir-4448, hsa-mir-4449, hsa-mir-4467, hsa-mir-4470, hsa-mir-4485, hsa-mir-4498, hsa-mir-4499, hsa-mir-4503, hsa-mir-4504, hsa-mir-4506, hsa-mir-4512,
hsa-mir-4515, hsa-mir-4519, hsa-mir-4523, hsa-mir-4642, hsa-mir-4644, hsa-mir-4646, hsa-mir-4647, hsa-mir-4651, hsa-mir-4655, hsa-mir-4657, hsa-mir-4668, hsa-mir-4707, hsa-mir-4720, hsa-mir-4721, hsa-mir-4723, hsa-mir-4727, hsa-mir-4730, hsa-mir-4738, hsa-mir-4742, hsa-mir-4744, hsa-mir-4745, hsa-mir-4749, hsa-mir-4762, hsa-mir-4765, hsa-mir-4771-2,
hsa-mir-4774, hsa-mir-4777, hsa-mir-4779, hsa-mir-4782, hsa-mir-4784, hsa-mir-4786, hsa-mir-4804, hsa-mir-491, hsa-mir-499a, hsa-mir-5000, hsa-mir-5001, hsa-mir-5006, hsa-mir-5009, hsa-mir-5010, hsa-mir-5088, hsa-mir-5089, hsa-mir-5090, hsa-mir-5091, hsa-mir-5094, hsa-mir-544b, hsa-mir-548a-3, hsa-mir-548ar, hsa-mir-548at, hsa-mir-548d-1, hsa-mir-548o-2,
hsa-mir-550a-2, hsa-mir-555, hsa-mir-558, hsa-mir-5581, hsa-mir-5582, hsa-mir-5585, hsa-mir-559, hsa-mir-562, hsa-mir-5690, hsa-mir-5697, hsa-mir-5706, hsa-mir-574, hsa-mir-576, hsa-mir-579, hsa-mir-580, hsa-mir-586, hsa-mir-588, hsa-mir-590, hsa-mir-591, hsa-mir-593, hsa-mir-6070, hsa-mir-6079, hsa-mir-611, hsa-mir-6125, hsa-mir-621,
hsa-mir-625, hsa-mir-630, hsa-mir-632, hsa-mir-636, hsa-mir-640, hsa-mir-643, hsa-mir-644a, hsa-mir-647, hsa-mir-648, hsa-mir-6501, hsa-mir-6508, hsa-mir-6511b-2, hsa-mir-6512, hsa-mir-6513, hsa-mir-6514, hsa-mir-6515, hsa-mir-6516, hsa-mir-664a, hsa-mir-6728, hsa-mir-6729, hsa-mir-6733, hsa-mir-6734, hsa-mir-6735, hsa-mir-6739, hsa-mir-6741,
hsa-mir-6743, hsa-mir-6747, hsa-mir-6748, hsa-mir-6751, hsa-mir-6755, hsa-mir-6758, hsa-mir-6759, hsa-mir-6762, hsa-mir-6766, hsa-mir-6769a, hsa-mir-6776, hsa-mir-6778, hsa-mir-6780a, hsa-mir-6780b, hsa-mir-6781, hsa-mir-6783, hsa-mir-6789, hsa-mir-6797, hsa-mir-6801, hsa-mir-6802, hsa-mir-6803, hsa-mir-6804, hsa-mir-6805, hsa-mir-6806, hsa-mir-6807,
hsa-mir-6810, hsa-mir-6812, hsa-mir-6816, hsa-mir-6817, hsa-mir-6825, hsa-mir-6826, hsa-mir-6830, hsa-mir-6832, hsa-mir-6836, hsa-mir-6837, hsa-mir-6838, hsa-mir-6840, hsa-mir-6844, hsa-mir-6846, hsa-mir-6848, hsa-mir-6849, hsa-mir-6850, hsa-mir-6851, hsa-mir-6852, hsa-mir-6853, hsa-mir-6854, hsa-mir-6856, hsa-mir-6859-1, hsa-mir-6859-3, hsa-mir-6862-1,
hsa-mir-6862-2, hsa-mir-6866, hsa-mir-6868, hsa-mir-6869, hsa-mir-6870, hsa-mir-6871, hsa-mir-6873, hsa-mir-6874, hsa-mir-6877, hsa-mir-6878, hsa-mir-6882, hsa-mir-6889, hsa-mir-6890, hsa-mir-7-1, hsa-mir-7106, hsa-mir-7109, hsa-mir-7110, hsa-mir-7111, hsa-mir-7161, hsa-mir-762, hsa-mir-7851, hsa-mir-7976, hsa-mir-877, hsa-mir-92a-1, hsa-mir-933,
hsa-mir-937, hsa-mir-939, hsa-mir-940, hsa-mir-943

Transcription factor: YEATS4 (YEATS domain containing 4)
